# protein import into peroxisome membrane

Organism: Xenopus tropicalis
Source: Gene Ontology annotations
Aspect: biological process
Evidence codes: IBA biological aspect of ancestor; IEA electronic annotation

The targeting of proteins into the peroxisomal membrane. The process is not well understood, but both signals and mechanism differ from those involved in peroxisomal matrix protein import.

Genes annotated directly (3):
- pex3 (peroxisomal biogenesis factor 3): involved in, IBA
- pex19 (peroxisomal biogenesis factor 19): involved in, IBA
- pex26 (peroxisomal biogenesis factor 26): acts upstream of or within, IEA

Identifier: GO:0045046
Synonyms: peroxisome membrane protein import; protein transport into peroxisome membrane
Parent terms: is a intracellular protein transport; is a peroxisomal membrane transport; is a protein localization to membrane; is a protein localization to peroxisome; is a establishment of protein localization to peroxisome; is a establishment of protein localization to membrane
